GO term: regulation of bone resorption
Species: Canis lupus familiaris
Database: Gene Ontology annotations
Description: Any process that modulates the frequency, rate or extent of bone tissue loss (resorption).
Identifier: GO:0045124
Parent terms: is a regulation of bone remodeling
Regulates: regulates bone resorption
Child terms with annotated genes: negative regulation of bone resorption (7); positive regulation of bone resorption (11)
Aspect: biological process
Evidence codes: IBA biological aspect of ancestor; IEA electronic annotation

Genes annotated directly (3):
- SIGLEC15 (sialic acid binding Ig like lectin 15): involved in, IBA; IEA
- PDK4 (pyruvate dehydrogenase kinase 4): involved in, IEA
- S1PR1 (sphingosine-1-phosphate receptor 1): involved in, IEA

Further genes annotated to more specific terms (18):
- CARTPT (CART prepropeptide)
- DCSTAMP (dendrocyte expressed seven transmembrane protein)
- DEF8 (differentially expressed in FDCP 8 homolog)
- DLK1 (delta like non-canonical Notch ligand 1)
- DUSP18 (dual specificity phosphatase 18)
- GPR137 (G protein-coupled receptor 137)
- GPR137B (G protein-coupled receptor 137B)
- INPP5D (inositol polyphosphate-5-phosphatase D)
- ITGB1 (integrin subunit beta 1)
- MC4R (melanocortin 4 receptor)
- PLEKHM1 (pleckstrin homology and RUN domain containing M1)
- RUFY4 (RUN and FYVE domain containing 4)
- SPP1 (secreted phosphoprotein 1)
- SYK (spleen associated tyrosine kinase)
- TMEM119 (transmembrane protein 119)
- TMEM64 (transmembrane protein 64)
- TNFRSF11A (TNF receptor superfamily member 11a)
- UBASH3B (ubiquitin associated and SH3 domain containing B)
